protein localization to CENP-A containing chromatin
Mus musculus, Gene Ontology annotations

Any process in which a protein is transported to, or maintained at, CENP-A containing chromatin.

Identifier: GO:0061644
Parent terms: is a protein localization to chromatin; is a protein localization to chromosome, centromeric region
Aspect: biological process
Evidence codes: NAS non-traceable author statement

Genes annotated directly (3):
- Cenpa (centromere protein A): involved in, NAS PMID:21743476
- H2ac6 (H2A clustered histone 6): involved in, NAS PMID:21743476
- H4c1 (H4 clustered histone 1): involved in, NAS PMID:21743476

Complexes and other annotated entities (1):
- CENP-A nucleosome complex: involved in, NAS PMID:21743476
